rosiglitazone
Rattus norvegicus, DrugCentral

Targets (5):
- Abcb11 (ATP binding cassette subfamily B member 11): pIC50 4.4; transporter
- Agtr1: pKi 9.64; gpcr
- Cisd1 (CDGSH iron sulfur domain 1): pIC50 5.96; unclassified
- Maoa (monoamine oxidase A): pKi 4.49; enzyme
- Maob (monoamine oxidase B): pKi 5.24; enzyme
